Organism: Danio rerio
Source: FishEnrichr library GO Biological Process 2018
Set type: genes annotated to a Gene Ontology biological process

Genes (13):
aldh1a2, apc, cdx1a, cdx4, ctbp1, cyp26a1, pitx2, pknox1, ptf1a, raraa, rarab, rarga, rargb

Gene set: retinoic acid receptor signaling pathway (GO:0048384)
